# (4S)-4-hydroxy-2-oxoglutarate aldolase activity

Organism: Aspergillus nidulans FGSC A4
Source: Gene Ontology annotations
Aspect: molecular function
Evidence codes: IEA electronic annotation

Catalysis of the reaction:(4S)-4-hydroxy-2-oxoglutarate = pyruvate + glyoxylate. Specific for the (4S) enantiomer of 4-hydroxy-2-oxoglutarate.

Genes annotated directly (1):
- AN1503: enables, IEA

Identifier: GO:0106009
Parent terms: is a oxo-acid-lyase activity
